Organism: Rattus norvegicus
Source: miEAA, MNDR precursor

microRNAs (1):
rno-mir-208a

microRNA set: Acute coronary syndrome
